glycine catabolic process
Macaca mulatta, Gene Ontology annotations

The chemical reactions and pathways resulting in the breakdown of glycine.

Identifier: GO:0006546
Synonyms: glycine breakdown; glycine catabolism; glycine degradation
Parent terms: is a glycine metabolic process; is a amino acid catabolic process; is a proteinogenic amino acid catabolic process
Child terms with annotated genes: glycine decarboxylation via glycine cleavage system (3)
Aspect: biological process
Evidence codes: IEA electronic annotation

Genes annotated directly (2):
- AMT (aminomethyltransferase): involved in, IEA
- GLDC (glycine decarboxylase): involved in, IEA

Further genes annotated to more specific terms (1):
- GCSH (glycine cleavage system protein H)
